Kinase: IRAK2 (interleukin 1 receptor associated kinase 2)
Organism: Homo sapiens
Source: KEA3, prePPI library
Content: binding partners predicted by PrePPI

Interacting proteins (603):
A2M ABL1 ABL2 ABTB2 ACVR1 ACVR1B ACVR2A ADAM9 ADIPOQ ADM ADRB2 AGER AGPAT1 AGPAT2 AGT AKT1 AKT2 ALK AMH AMHR2 ANKEF1 ANKK1 ANKRD17 ANKRD24 ANKRD34A
ANKRD34B ANKRD37 ANKRD49 ANKRD50 ANKRD54 ANKRD65 ANKS4B APP ARAF ARHGEF2 ARRB1 ARRB2 ASAP1 ASB10 ASB14 ASB15 ASB4 ASB6 ASB8 ATF6 ATM AURKA BAD BAG3 BCAR1
BCL10 BCL2 BCL2A1 BCL2L1 BCL3 BCL6 BCORL1 BIRC2 BMPR1B BMPR2 BMX BRAF BRCA1 BRD4 BTK BTRC BUB1B C1RL C2 C3 C3AR1 CAB39 CALCOCO2 CAMK2A CAMKK1
CAMP CARD10 CARD11 CARD14 CARD19 CARD8 CARD9 CASP1 CASP10 CASP3 CASP6 CASP8 CAV1 CBLB CBLC CCDC47 CCL2 CCNA2 CCNB1 CCND1 CCND3 CCNE1 CCNG1 CD14 CD19
CD1D CD38 CD40 CD44 CD55 CD74 CD79A CD86 CDC37 CDK2 CDK5R1 CDK5R2 CDK6 CDKN1A CDKN2A CDKN2B CEBPA CEBPB CEBPG CFB CFLAR CFP CFTR CHUK CIITA
CITED1 CLEC7A CNPPD1 COMMD7 COQ8A CRTAM CSF2RB CSF3 CSK CSNK2A1 CSNK2A3 CSNK2B CTNNB1 CTNNBIP1 CX3CL1 CXCL1 CXCL16 CXCL3 CYLD DAP DAPK1 DAPK3 DAXX DDIT3 DERL1
DERL2 DGKZ DIABLO DNAJA3 DUSP10 DUSP3 ECT2 EDA EDA2R EGFR EGLN1 EIF2AK2 EIF2AK3 EIF2AK4 ELAVL1 EP300 EPB41 EPB41L5 EPHA2 EPHA3 EPO ERBB2 ERBB3 ERC1 EREG
ERN1 ERO1A ESPN ESPNL ESR1 EZR FASTKD5 FGFR2 FGR FKBP1A FLNA FN1 FOS FOSL1 FOXJ1 FOXP3 FOXS1 FYN G3BP2 GAB2 GABPB1 GAK GCH1 GHR GIT1
GMIP GNAI2 GNAO1 GNAS GRB2 GRIN1 GRK2 GRK5 GSK3B H2BC21 HCK HDAC2 HDAC4 HERPUD1 HIPK2 HIPK3 HLX HMGB2 HMOX1 HPX HR HRAS HSF1 HSP90AA1 HSP90AB1
HSPA5 HSPD1 IBTK ICAM1 ID1 IFIH1 IFNB1 IFNG IFNK IGBP1 IGF1R IKBKB IKBKE IKBKG IL10 IL12A IL12B IL1A IL1B IL1R1 IL2RB IL31RA IL4R IL6 IL6R
IL6ST ILK INS INSR INVS IQCB1 IQSEC1 IRAK1 IRAK2 IRAK3 IRAK4 IRS4 ITCH ITK JAK1 JAK2 JAK3 JMY JUN JUNB JUP KDM1A KDR KIT KLF2
KLRK1 KRAS LAG3 LATS1 LATS2 LBP LCK LILRB1 LIMK1 LIMK2 LRRK1 LRRK2 LTC4S LYN MALT1 MAP2K1 MAP2K3 MAP2K7 MAP3K1 MAP3K10 MAP3K11 MAP3K12 MAP3K13 MAP3K14 MAP3K2
MAP3K20 MAP3K21 MAP3K3 MAP3K4 MAP3K5 MAP3K6 MAP3K7 MAP3K8 MAP4K1 MAP4K2 MAP4K4 MAP4K5 MAPK1 MAPK3 MAPK6 MAPK8IP3 MAPKAPK2 MAPKAPK5 MARK2 MARK3 MARK4 MASP1 MASP2 MAST1 MAST3
MAST4 MASTL MATK MAVS MCL1 MEN1 MIB2 MICA MKNK1 MME MOG MSN MTDH MYD88 MYLK NCF1 NCF2 NCK1 NCOA3 NCR3 NDFIP2 NECTIN2 NEK3 NEK6 NFE2L2
NFKB1 NFKB2 NFKBIA NFKBIB NFKBID NFKBIE NFKBIZ NKIRAS2 NLRC3 NLRP3 NOD1 NOD2 NOS3 NOTCH1 NOTCH2 NOTCH4 NPM1 NPY5R NR0B1 NTRK3 NUB1 OSM OSMR OXSR1 P2RY2
PAK1 PAK2 PAK4 PBX1 PDE5A PDGFRA PDGFRB PDPK1 PELI1 PELI2 PELI3 PEX14 PHKG2 PIM1 PIM2 PINK1 PKN1 PLA2G1B PLCG2 PLEKHA1 PLK2 PLK3 PML POLR3C POLR3D
POLR3G PPARG PPARGC1A PPP1R12C PPP1R15A PPP1R15B PPP1R27 PRDX2 PRKAA1 PRKACA PRKACB PRKAR1B PRKAR2A PRKCA PRKCB PRKCD PRKCE PRKCG PRKCI PRKCQ PRKCZ PRKD1 PROX1 PSEN1 PSMD10
PSMD4 PTEN PTGS2 PTK2 PTK2B PTPN22 PTPRC PTPRF PTPRN PVR PXK PYCARD PYDC1 RAB27A RAC1 RAF1 RAI14 RARA RB1 RBBP4 RBCK1 RELA RHEBL1 RHOA RHOC
RHOH RIPK1 RIPK2 RIPK3 RNF25 RNF31 RNF5 ROBO1 ROCK1 ROCK2 RPS3 RPS6KA1 RPS6KA3 RPS6KA4 RPS6KB1 S100A12 S100A14 S100A8 S100A9 SARM1 SBNO2 SELE SELENOS SERPINE1 SESTD1
SFN SH2B2 SH2D1A SHC1 SIGIRR SIRT1 SIVA1 SLA2 SMAD2 SMAD3 SMAD7 SMARCA4 SMARCB1 SMURF1 SNCA SNRK SNRNP200 SOCS1 SOCS3 SOCS5 SP100 SPEG SPHK1 SQSTM1 SRC
SRF STAT1 STAT3 STAT4 STAT5A STAT5B STAT6 STK11 STK24 STK25 STK36 STK38 STK4 STK40 STT3A STUB1 SUMO1 SYK TAB2 TAF9 TANK TAOK2 TAOK3 TARDBP TBK1
TCF3 TCF7L2 TEC TESK1 TFAP4 TGFB1 TGFBR1 TGFBR2 TGM2 THRA TICAM1 TICAM2 TIRAP TLE5 TLR1 TLR2 TLR3 TLR4 TLR6 TLR7 TLR9 TNF TNFAIP3 TNFRSF10B TNFRSF11A
TNFRSF1A TNFRSF1B TNFRSF4 TNFRSF8 TNFSF11 TNFSF9 TNIP2 TNKS TNNI3K TOLLIP TP53 TRADD TRAF1 TRAF2 TRAF4 TRAF5 TRAF6 TRAFD1 TRIB1 TRIB3 TRIM21 TRIM28 TSSK4 TSSK6 TUT4
UACA UBD UBE2N UBE2V1 ULK2 UNC93B1 USP7 VAPB VCAM1 VCP VTN WFS1 WNK2 XYLT1 YOD1 YTHDF1 YTHDF2 YWHAB YWHAE YWHAG YWHAH YWHAQ YWHAZ ZAP70 ZC3H12A
ZC3H12C ZDHHC13 ZNF462
